Organism: Homo sapiens
Source: ChEA3 tissue library, lung
Content: genes co-expressed with the factor in samples of this tissue

Co-expressed genes (300):
PANK4, E4F1, AKAP8L, YJU2B, SPATA2L, ZBTB48, ZNF335, LRCH4, FZR1, ELL, RNF31, RHOT2, CSNK1G2, SAFB, OGFR, QRICH1, MUS81, TNIP2, MIIP, CXXC1, CCDC61, TOP3B, HDAC10, MED15, BRAT1,
AARS2, KAT5, RNF123, INTS11, ZGPAT, TRMT2A, MAD1L1, ZNF668, XAB2, FBXL6, AC093838.4, IP6K1, HGS, USP21, UCKL1, ZNF408, ZNF513, ATG4B, DAPK3, KDM4B, TMEM259, GPS1, POLG, DCAF15, ZFYVE27,
SIPA1, MBD1, NDOR1, USP19, FAAP100, RALGDS, TRPC4AP, RNF126, GPATCH3, SLC75A1, GRK2, SCAP, TP53I13, GMEB2, SART1, TJAP1, DOHH, TUT1, DGKQ, MIB2, ZNF79, DHX30, BRPF1, SELENOO, MUL1,
KLHL17, FPGS, ZNF653, TRIM62, RNF25, ATP13A2, CLASRP, PLEKHM2, SBF1, ATP13A1, SDF4, RELA, CDK11A, PHRF1, NCAPH2, PRCC, AKAP8, SSBP4, PFKL, YY1AP1, CDK11B, CCDC9, TBC1D10A, ZC3H3, PNKP,
STK25, TYK2, DHX16, RELT, ILKAP, ESS2, ARMC5, LRSAM1, ABHD17A, TRABD, EDC4, LMF2, JMJD7, NCDN, FASTK, PPP2R5D, AZIN2, EML3, ZNF282, GRK6, CTDP1, REXO1, MAP3K11, CSRNP2, TOE1,
RING1, CAPN10, TRAPPC14, MAP7D1, MPND, IGHMBP2, LZTR1, SRRT, SGSH, MAPK7, ATAD3B, RIC8A, VPS18, GNL1, TAF6L, KLHL2, GTF3C5, STK11IP, FBXO42, CCDC22, VAC14, ADCK5, TAFAZZIN, NFKB2, SCYL1,
IPO13, ZNF775, RP11-302M6.4, MED16, TMEM115, PPP6R2, DUS3L, RAF1, ZNF142, INTS15, ZNF692, CDK9, PHC2, SGTA, TCF15, CTB-50L17.10, CRTC2, PAXX, ARHGEF1, C8orf58, ARFGAP1, ULK3, PLK3, ZNF646, NFKBIE,
LEMD2, HSF1, RANBP1, CPTP, USP36, PRKRIP1, SKIC2, TPRA1, STK10, RBM10, ACADS, RP11-343C2.11, CDC34, TICAM1, KCTD17, ZNF672, TMEM217, CEP131, DPP7, APBB1, RNF220, TRAPPC10, TMEM175, PRPF6, LIN37,
H2AC25, DDX49, NOC2L, DND1P1, KRI1, ARID5A, WDR47, SMPD4, BRF1, ZDHHC8, MNMIP1, WDR46, CERK, PWP2, TARBP2, ACAP3, PTOV1, LNP1, RBM14, REEP4, TSC22D4, LDB1, IRF7, FBXW5, TLE4,
U91328.2, DPP9, SRSF9, ATXN7L2, STK11, CHKB, PPAN-P2RY11, SARS1, PITHD1, ATRIP, RNF166, RASSF1, HPS6, MAN1B1, CCAR2, TELO2, STX10, POLD1, SHF, TSSC4, MMS19, PSD, EVC2, PIM3, WRAP53,
RHBDD3, TBL3, STUB1, RTEL1, CDAN1, NDST2, DVL2, ENDOG, PPP2R5B, DCAF1, NOC4L, PCIF1, YARS1, TRIM26, PIDD1, CMTR1, CTU2, CORO7, INPP5E, UQCRC1, CPNE1, SH3GL1P3, RALY, SNTA1, DUS1L,
FAM193A, MAGED4, SUGP1, TBKBP1, CPSF1, EEFSEC, KLHL21, HNRNPLL, SLC26A6, H4C16, KCTD5, UAP1L1, FKBP8, MAP2K2, ZCCHC3, TCF25, SGSM2, ANAPC2, PXN, PLEKHN1, SIRT7, MAF1, PRR14, RANGAP1, PPIL2

Transcription factor: ZBTB17 (zinc finger and BTB domain containing 17)
